tead1
Homo sapiens, Harmonizome dataset GeneRIF Biological Term Annotations

TEA domain family member 1 (SV40 transcriptional enhancer factor). This gene encodes a ubiquitous transcriptional enhancer factor that is a member of the TEA/ATTS domain family. This protein directs the transactivation of a wide variety of genes and, in placental cells, also acts as a transcriptional repressor. Mutations in this gene cause Sveinsson's chorioretinal atrophy. Additional transcript variants have been described but their full-length natures have not been experimentally verified. [provided by RefSeq, May 2010] (NCBI Entrez Gene Database, 7003)

Set type: biological term
Association: gene-biological term associations from literature-supported statements describing functions of genes
Measurement: association by literature curation

Genes (6):
- BIRC7 (baculoviral IAP repeat containing 7)
- CBL (Cbl proto-oncogene)
- MYOCD (myocardin)
- RELA (RELA proto-oncogene, NF-kB subunit)
- SOD2 (superoxide dismutase 2)
- TEAD1 (TEA domain transcription factor 1)
